Organism: Homo sapiens
Source: Enrichr library Rummagene kinases
Set type: gene sets mined from supplementary tables of open-access papers
Resource: https://rummagene.com/

Genes (254):
EIF4B ZNF708 NR3C1 PSMD5 CD8A MPO CD33 RAD51 MPL SMC1A HAMP ANKRD26 EDNRB GLI1 FSTL4 ASXL1 LYPLA1 CBFB CYP2C9 ETV6 DDX41 CXCR6 STAT5B KIT KIR2DL5B
NQO1 TNS3 FTO NAT2 RPS10 CALR KIR2DS5 STAT3 ERG SKI KIR2DS2 UNG HDAC1 LRP11 ZNF90 KIR2DL5A TYMS EEF1A2 GFI1 GSK3A CBL NUP62 RAD52 SH2B3 CDK6
FLT3 PLXNB1 KRAS MAP2K7 CYP2C19 SIGLEC6 ARHGAP35 CSH2 GSTP1 KLF1 KIR2DL4 FANCA STAT1 JAK3 PIP4K2A CYP2C18 KIR2DS3 ZBTB7A JAK2 KIR3DS1 CD274 HDAC9 FYN CYP3A5 CRBN
TNFRSF11A FOSL2 FPGS CREBBP FANCB TP53 SLU7 BRCA1 HHEX PPP2R1B GH2 NUP98 SHH BCOR MTOR ASXL3 IDH1 KIR2DS1 NT5C2 ABCB1 ZNF726 MAPT CYP4F3 KIR3DL2 NOD2
MTHFR ELANE MT-CYB ZHX2 MECP2 DCK BCR CCN1 HSPD1 NCOR1 PML CYP2E1 CXXC5 RUNX3 CEBPA CDCA7L GATA2 TLR4 DNMT3B FBXW7 ZNF490 PGK2 FOXP3 EIF4E ABCG2
CTNNB1 SMYD2 ZNF716 LUC7L2 KIR2DL3 SPI1 CDA TERT HCFC1 TYK2 NPM1 ZNF274 KIR2DL2 CYP1A1 KIR3DP1 EGFR IPO9 CYP1B1 SMARCA5 PPP2R2A MAPK8 PDE9A ERCC2 MARCO ZNF728
SETD2 ADAR SERPINA1 PIM1 SRSF2 KMT2A REST IL10 ATM ESR1 SAMHD1 ZNF718 BCL2 CD34 RLF CD38 HPSE CSH1 NAT1 LYZL4 ABL1 ZNF732 FOS KDM1A EIF4EBP1
TET2 SF3B1 IDH2 WT1 KIR2DL1 KIR3DL1 KMT2B MYBPC2 PPP2R1A MALT1 MYD88 KIR2DP1 ALKBH1 EZH2 ARID5B HFE PDCD1 MAP4 NAPRT PTMS POU1F1 ERBB2 ZNF284 RUNX1T1 CREB1
ASPG ARIH2 MDM2 GH1 NRAS XPC MAF PRP4K ZNF117 U2AF1 IL17F FKBP5 LYST KIR2DS4 TAPBPL PTPA SLC29A1 WRN SETBP1 RMI1 PDGFRA IL3 PTPN11 DHX15 MYB
TRIB1 KIR3DL3 FASLG PIK3CA GSK3B IL17A HOXA9 ZNF672 MYBPC3 CRP CXCR4 GRM1 CSHL1 RUNX2 ZNF595 CDKN1B ALK CSF3R GATA1 INO80B RUNX1 TOP3A XRCC1 DNMT3A RPS6KB1
COX8A BRCA2 ZNF221 SLC24A3

Gene set: PMC7378213-41598 2020 68649 MOESM4 ESM.xlsx-AML-genes-AKT1 AKT1
Study: PMC7378213
